Organism: Homo sapiens
Source: DGIdb

Targets (10):
- SCN10A (sodium voltage-gated channel alpha subunit 10): blocker; ChEMBL
- SCN11A (sodium voltage-gated channel alpha subunit 11): blocker; ChEMBL
- SCN1A (sodium voltage-gated channel alpha subunit 1): blocker; ChEMBL
- SCN2A (sodium voltage-gated channel alpha subunit 2): blocker; ChEMBL
- SCN3A (sodium voltage-gated channel alpha subunit 3): blocker; ChEMBL
- SCN4A (sodium voltage-gated channel alpha subunit 4): blocker; ChEMBL
- SCN5A (sodium voltage-gated channel alpha subunit 5): blocker; ChEMBL
- SCN7A (sodium voltage-gated channel alpha subunit 7): blocker; ChEMBL
- SCN8A (sodium voltage-gated channel alpha subunit 8): blocker; ChEMBL
- SCN9A (sodium voltage-gated channel alpha subunit 9): blocker; ChEMBL

Compound: PROPARACAINE HYDROCHLORIDE
